Organism: Rattus norvegicus
Source: miEAA, GO Annotations indirect mature

microRNAs (5):
- rno-let-7e-5p
- rno-miR-29b-1-5p
- rno-let-7d-5p
- rno-let-7a-5p
- rno-miR-494-3p

microRNA set: heme catabolic process (GO:0042167)
